Transcription factor: Irx3 (Iroquois related homeobox 3)
Species: Mus musculus
Database: TFLink, small-scale evidence

Targets (1):
- Gja1 (gap junction protein, alpha 1): inferred by curator [TRRUST]; PMID 21825130, 29087512
